XPA (XPA, DNA damage recognition and repair factor)
Homo sapiens, ChEA3 tissue library, innate immunity

Content: genes co-expressed with the factor in samples of this tissue

Co-expressed genes (300):
MTIF3, FOXI3, RPL18AP15, SMDT1, DYNC1I1, SLC7A13, IGHJ4, CHMP1B2P, ANKRD54, FMC1, ANAPC16, AC026248.1, COMMD6, SYNE4, COA5, CHLSN, PAX5, ZSWIM7, RPL13A, METTL23, NIPSNAP3B, RANBP17, NAPSA, ZNF599, HPF1,
RP11-551L14.4, RP11-680E19.1, GEMIN7, THYN1, EIF3F, MROH8, PFDN5, CTD-2192J16.17, RPS6P20, BNIP3P28, ENPP7P8, CCDC198, IGKJ5, PSMG4, POP5, ZNF33B, ACBD4, CCDC38, RP11-646I6.3, RFT1, AP4M1, IGKC, C2CD4A, IGKJ3, MRPS21,
RP3-393P12.1, GTF2H5, IFT20, C8orf44, PEX11G, CRYZL1, HSD11B1L, RIMKLA, IL16, IGKJ4, AC009961.5, DCDC1, TERB2, WNT7B, PNLIPP1, RP11-34P1.1, RTKN2, LSM7, LPAL2, CZIB, RPL34, RPL13, POLR3GL, PAXX, FRMPD3,
RAD9B, TMEM223, RMDN1, MTRNR2L13, ATP5IF1, CTCFL, OSGEP, DEF6, CUTC, ZNF587P1, LY9, ANAPC11, PGLS, NSMCE4A, RP11-177B4.1, UQCC3, RHOXF2, LIPE, HAUS7, TMEM107, SELENOH, AC004980.9, PGGT1B, SULT1E1, RP11-351I24.3,
TOMM7, DNAH10OS, CCDC192, CCDC141, ACSM3, RP11-16E23.4, RNF7, CD79B, ITGB3BP, ERCC5, SIPA1L3, FAM204A, DUT, C22orf39, IGHM, HYPK, ACYP2, CCDC171, RP3-499B10.3, GALNT15, PET117, CATSPER2P1, RP11-217O12.1, DCLRE1C, PROCA1,
OAZ3, IGHD, GALNTL5, ABHD11, SEC14L3, LAMTOR4, ANKRD44, CHMP4A, LGI1, EZR, TMEM134, TERB1, NDUFB10, DMAP1, IGKV3OR2-268, LIAS, NOX4, PARL, RSPH10B2, CELA3B, A1BG, SCTR, KATNAL2, SOWAHD, C2orf15,
SLC14A2, CNGA1, KIAA0825, ARL6IP4, CABP4, TMEM242, VPS28, IGKJ2, ST6GAL1, BRK1, ATP5MJ, GLYATL1P2, GABARAPL2, RP11-1109M24.14, SNX31, ZSCAN12, RP11-386I23.1, PARGP1, FGD3, S100PBP, RP4-635E18.9, PLEKHJ1, RPS21, FRG1HP, C9orf78,
EDRF1, EEF1DP1, CHCHD5, RP11-367G18.2, RPLP1, MRPL57, C16orf54, TMEM80, RAB4A, CLDN10, SPATA33, CNPY3, MRPS5, RPL9P3, RP11-44M6.3, COLEC11, DGKD, PIN4, BBIP1, EEF1D, SVIP, BRAT1, DNAJB13, TMCO4, S1PR1,
RPS15A, RSPH10B, ZDHHC23, DIPK2B, RPS27A, COA3, RP11-331G2.6, RP11-313J2.1, POU5F2, LMNTD1, NRIP2, AP1G2, TMEM210, NEIL1, ZNF271P, RPS2P45, AC012454.4, CYP2B6, CCDC12, AL049794.1, CYP27C1, ICA1L, C12orf42, PALS2, BORCS6,
SNX29P1, DENND6B, PPT2, HEXD, ZNF846, LINC00674, CAMLG, ZNF483, RPS19, CORIN, AL078584.1, PYCARD, ENPP6, RP11-492D6.3, MRPL1, EGFL8, GLRA1, PROM2, LYRM2, PVRIG, REX1BD, MIA2, RP11-889L3.1, ZNF32, SGSM3,
RPS23, DELE1, RPL21P33, CATIP, BTBD7P1, DDTL, PTPN4, CHMP2A, ATP5MGL, FMO9P, RPLP2, SYNE2, RP11-118H4.1, NUDT16L1, GNG7, CTD-2026D20.3, C2orf81, DHODH, DRC3, WDR46, SCLT1, RPS16P5, TRPT1, PABPC1L2A, SMIM20,
ZNF652, CFAP100, GVQW1, ZFP37, AC025335.1, TRIM7, NDUFA2, CABP7, ATP5ME, RP11-648O15.1, PGBD1, PEX3, ING4, DMGDH, OR1AB1P, AMY2B, LRRC75A, LBX2, ZNF626, CUEDC2, SHROOM1, ZNF136, TXLNGY, NUP88, TRPV3
